Organism: Caenorhabditis elegans
Source: Gene Ontology annotations
Aspect: molecular function
Evidence codes: IBA biological aspect of ancestor; IEA electronic annotation

Genes annotated directly (1):
- algn-5: enables, IEA; IBA

GO term: dolichyl-phosphate beta-glucosyltransferase activity
Catalysis of the reaction: UDP-glucose + dolichyl phosphate = UDP + dolichyl beta-D-glucosyl phosphate.
Identifier: GO:0004581
Parent terms: is a UDP-glucosyltransferase activity
